Organism: Rattus norvegicus
Source: miEAA, miRWalk GO mature

microRNAs (2):
- rno-miR-27b-3p
- rno-miR-27a-3p

microRNA set: GO0044323 retinoic acid responsive element binding
